GO term: protein linear polyubiquitination
Species: Drosophila melanogaster
Database: Gene Ontology annotations
Description: A protein ubiquitination process in which a linear polymer of ubiquitin, formed by the amino-terminal methionine (M1) of one ubiquitin molecule and by the carboxy-terminal glycine (G76) of the next, is added to a protein.
Identifier: GO:0097039
Parent terms: is a protein polyubiquitination
Aspect: biological process
Evidence codes: IBA biological aspect of ancestor; IDA direct assay

Genes annotated directly (3):
- eff (effete): involved in, IDA PMID:27702987
- LUBEL (Linear Ubiquitin E3 ligase): involved in, IDA PMID:27702987; IDA PMID:30026495; IBA
- Ubc10 (Ubiquitin conjugating enzyme 10): involved in, IDA PMID:27702987
